StemCell_Korkola05_146genes
Homo sapiens, GeneSigDB

Supplementary Table 1. Gene List of nonseminomatous male germ cell tumors

Tissue: Stem Cell
Study organism: Human
Platform: affy_U133A
Source paper: PMID 15870693, SuppTable11

Genes (106):
AC002094.1, AGR2, APOA1, APOA2, AURKA, B4GALT4, BMP2, C1R, C1S, C5, CCKBR, CCNB1, CDC20, CDH2, CEBPD, CENPA, CEP70, CGA, CGB7, CHST13, CKS2, CLDN6, CLIC6, COCH, COL14A1,
COL4A6, CST1, CST4, CTSV, CYP26A1, DCN, DLGAP5, DNMT3B, DPPA4, EGR1, EHF, EHHADH, ELN, EMP1, EOMES, EPS8, ERBB4, FEN1, FLRT3, FOXA2, FRAS1, FZD5, HACD1, HAS2, HERC5,
HIC2, HMGA2, HSD3B1, JUN, LCN2, LEP, LHB, LIN28A, LRRC17, LRRN1, LUM, MBD2, MCM5, MDK, MFAP4, MGP, MICB, MOK, MRS2, MYCN, NANOG, NEK2, NMI, NRG1, OTX2,
P3H2, PCDH10, PCDH7, PDZK1, PIGR, PLAT, PLXNA2, POU5F1B, POU5F1P3, PTPN13, RAB17, ROR2, SALL1, SEPTIN6, SLC2A3, SLC5A9, SMARCA2, SOX17, SRGN, SSPN, TERF1, TFPI, TM4SF1, TMT1A, TRIM22,
TSPAN8, TTN, UPP1, VANGL1, ZFP36, ZWINT
